striated muscle tissue development
Homo sapiens, Harmonizome dataset GO Biological Process Annotations 2025

The process whose specific outcome is the progression of a striated muscle over time, from its formation to the mature structure. Striated muscle contain fibers that are divided by transverse bands into striations, and cardiac and skeletal muscle are types of striated muscle. Skeletal muscle myoblasts fuse to form myotubes and eventually multinucleated muscle fibers. The fusion of cardiac cells is very rare and can only form binucleate cells. (Gene Ontology, GO_0014706)

Link: http://amigo.geneontology.org/amigo/term/GO:0014706
Set type: biological process
Association: gene-biological process associations from curated gene annotations
Measurement: association by literature curation

Genes (39):
- SGCG (sarcoglycan gamma)
- MYL7 (myosin light chain 7)
- BMPR2 (bone morphogenetic protein receptor type 2)
- DMD (dystrophin)
- IGSF8 (immunoglobulin superfamily member 8)
- SLC25A37 (solute carrier family 25 member 37)
- SVIL (supervillin)
- MYOZ1 (myozenin 1)
- PRMT1 (protein arginine methyltransferase 1)
- ZBTB18 (zinc finger and BTB domain containing 18)
- CAV1 (caveolin 1)
- SGCD (sarcoglycan delta)
- VRK3 (VRK serine/threonine kinase 3)
- MEF2C (myocyte enhancer factor 2C)
- CFLAR (CASP8 and FADD like apoptosis regulator)
- BMP7 (bone morphogenetic protein 7)
- SGCZ (sarcoglycan zeta)
- MYL11 (myosin light chain 11)
- MYOG (myogenin)
- TBX2 (T-box transcription factor 2)
- POPDC1 (popeye domain cAMP effector 1)
- MYL6 (myosin light chain 6)
- SKIL (SKI like proto-oncogene)
- NDUFV2 (NADH:ubiquinone oxidoreductase core subunit V2)
- MYOZ2 (myozenin 2)
- MYOD1 (myogenic differentiation 1)
- POPDC3 (popeye domain cAMP effector 3)
- PGM5 (phosphoglucomutase 5)
- POPDC2 (popeye domain cAMP effector 2)
- MYH14 (myosin heavy chain 14)
- GATA5 (GATA binding protein 5)
- MYL6B (myosin light chain 6B)
- RBP4 (retinol binding protein 4)
- MYF6 (myogenic factor 6)
- CSRP3 (cysteine and glycine rich protein 3)
- SIX4 (SIX homeobox 4)
- SIX1 (SIX homeobox 1)
- MYF5 (myogenic factor 5)
- BMP5 (bone morphogenetic protein 5)
